Organism: Mus musculus
Source: Mouse Genome Informatics, Mammalian Phenotype annotations of single-gene genotypes

Genes whose perturbation gives this phenotype (1):
- Arcn1 (archain 1): Arcn1<nur17>/Arcn1<nur17> PMID:20502676

Further genes annotated to more specific terms (1):
Msx2

Phenotype: abnormal cerebellum vermis lobule IX morphology
any structural anomaly of the lobule found just caudal to lobule VIII
Identifier: MP:0009992
Synonyms: abnormal uvula lobule morphology; abnormal vermal uvula morphology
Parent terms: is a abnormal cerebellum posterior vermis morphology; is a abnormal cerebellum vermis lobule morphology
Child terms with annotated genes: absent cerebellum vermis lobule IX (1)
